SOX17 (SRY-box transcription factor 17)
Homo sapiens, ChIP-Atlas target genes

Method: ChIP-seq peaks within 1 kb of the transcription start site, averaged over public experiments; at most 1,000 genes are listed

Genes ranked by mean peak score (1000):
CPVL, KDELR2, SNX16, WFDC6, PDE2A, PPFIBP2, IL20, BEND7, RNASEL, PCDHB8, IGSF5, REST, VANGL2, AACS, IGF1, ESRP1, GYPC, BTG1, ALDH7A1, HECW2, TSGA10IP, GPR151, ZNF853, AGO1, IFRD1,
FGFR2, FKBP9, CFLAR, STMN1, PRDM1, MSC, PRRC2B, RGS22, FLAD1, MS4A12, C9orf72, OR7C1, OR7A5, KCNN2, MRGPRX3, FRAT1, HDAC9, PCDHB13, SLC17A6, PROM1, ZSCAN2, CNP, ZNF823, RFC1, SOX15,
ADM5, RAMP1, SNX12, TBC1D5, KRT8, CDC14B, GRAMD2B, SLC2A11, FLVCR2, VENTX, UQCRC1, BMF, ANKDD1B, CAAP1, MTF2, FEZ2, PAMR1, TSPAN14, JPH1, API5, FBXL19, CYTH2, CPXM2, DDX3X, TMEM139,
LIN28A, NUBP1, PDCL, AUH, G2E3, CLEC9A, MICAL2, LMO7, ZNF318, SNAPC3, PHTF2, FAM169A, MBOAT2, DDX6, BSPRY, ST18, CCDC124, BUB1B, SH2D4A, TBC1D14, POLB, SNRPN, P2RY6, AHCY, RMDN2,
ZFHX2, MFAP5, KLF7, JUP, PPARG, ST3GAL4, EEF2, ZNF649, IWS1, CKAP5, CDC37L1, TMEM154, MX1, MTUS1, TNRC18, INSYN2B, ZNF552, EIF4E3, SLC35G4, DERA, GTF2I, GSN, MMP2, GLIS3, CEP41,
PPP1R16B, SPRED2, SUN1, PUS7, TJP3, NASP, SYBU, ZNF428, NOPCHAP1, YAP1, GPER1, PARP1, CEP63, ANAPC13, SORBS1, NDUFB5, MRPL47, WDR36, SLC39A8, IFIT3, DPPA2, SLC35D2, KANK3, CRIPTO, CCL2,
PSCA, TRMT10B, LIFR, DNMBP, PHACTR1, DLG3, TMEM132A, TMCC1, PWWP3A, C1QTNF6, RNF213, RIF1, EFEMP1, TTC6, FOXA1, PRRC1, MAST4, MANSC1, ZNF304, H3-3A, SMG8, PPP1R18, TCF7L2, SYNCRIP, RAPGEF2,
MYBL2, DGCR6L, TMEM114, CHSY1, HDAC7, BEST3, TOR1A, MSL2, ABHD16A, NLGN1, ST6GALNAC1, MED12, SCGB1D2, LEMD2, HK1, DNAI2, ATP5PO, PMEPA1, FGD4, SH2D3A, CCDC171, ETV4, SUCLA2, YWHAZ, BIN1,
SLC39A1, NGRN, SH3PXD2A, ERMN, CAPN13, CD2BP2, XPO6, C2CD2, PINK1, FAM124B, SLCO1B7, NPAT, DGLUCY, ATM, SYTL2, PSMD9, HPD, FNBP1L, SCAND3, CPA5, PRICKLE1, C1R, SLC35G3, CARHSP1, RGS3,
EBF1, UBXN2A, SLC25A24, SOX6, STRIP1, TNC, LYPD1, ITGB1, ABLIM1, ST7, SIGLECL1, FAM236D, FAM236C, ZNF615, ACSBG2, ZNF14, ANK2, ZNF506, INTS6L, FBXO40, SH3TC2, CCDC167, PRSS47P, PLA1A, UBQLN3,
PTMA, RNF145, MORF4L1, MEST, RASSF2, ZNF879, ZNF3, EGR3, HOXA7, C20orf202, GRM4, CCNJ, CXXC1, CALD1, SPECC1, PTBP1, TMEM160, DIXDC1, SASH1, NUP62, IL4I1, ATF5, USP31, GJC2, GIP,
TBC1D9, PODXL, CCN2, TSKU, RHOBTB2, ZNF532, PIM1, PTGFRN, PLA2G6, IGSF9, ZBTB45, EBF2, FRAT2, TNFAIP8, PSEN2, DLC1, ISOC1, G3BP2, SLC2A3, BTNL8, CRADD, RNF43, PRR14, MCTS1, FUZ,
CHRDL2, SBK2, NOP53, KLK13, ELAVL2, LPAR6, HBP1, USP54, MOGAT2, ECE1, ARSD, PYDC5, IFI16, LPP, SLC2A14, SP8, RBL2, UQCRH, LRRC41, CSRNP2, SLC25A44, ALG1L2, MEIS1, ETV6, ADGRG1,
DHRS3, CD53, METTL3, OARD1, MME, C1orf105, MKRN3, CELF3, ZNF524, TXNDC15, FIZ1, CDHR3, AMOTL2, PTPN12, ENTPD1, TGM6, SH3BP5L, MDK, ZNF484, LRIT3, DAGLB, CHAC1, VGLL4, LDAH, AK4,
KDM4E, BICD1, ETV1, COL1A2, GRHL2, CTBP2, ARHGEF15, PDIA4, TMEM202, THOC5, CBR3, PSORS1C2, HMGB1, SAPCD1, TCEA2, SZRD1, TLE3, SCARB1, NDUFS2, LPIN1, PRAME, ZNF273, RASAL2, SLCO1B3, LACTBL1,
EIF3C, HACL1, BTD, ATAT1, ZNF350, ZFP37, TRMT2A, RANBP1, NUTM2F, MIDN, KCNG1, GAB2, CFL1, ADGRF3, C6orf132, TIA1, RBM47, SLC33A1, LPAR2, FAM162B, PRKCSH, ODAD3, EXD2, ANK3, STRADA,
SPHK2, SIX2, RTL8B, RAD23B, PLEKHG2, IER3, OBI1, GHITM, ZFC3H1, THAP2, NKAIN4, CYB561, ZNF775, SLC3A2, RTL8A, VPS35L, ARHGEF10L, TGFB3, LOXL2, GSTA3, OLFML1, SH3BP4, ZBED5, SOX5, RACGAP1,
DLG2, USP30, ZNF155, MTSS1, ZKSCAN1, NPIPA1, KCNIP1, BRCA1, RAB34, GBA1, ANAPC10, ABCE1, IL12B, CDK5RAP2, FOXO6, DNAJA2, NKX2-2, DPYSL2, ESPL1, GRK6, TMEM39B, NPIPA5, RNF135, KCNMB2, C1orf174,
ZNF611, GCNT2, QTGAL, CAMK2D, SUSD2, CATSPERQ, SYCP1, SNX27, ASB2, SPTBN1, R3HDM2, SLMAP, ERCC6, ZNF785, STX6, POMGNT1, RCAN1, JADE3, DPPA4, MAP2, FGFRL1, ERP27, PALM2AKAP2, HSPH1, DPP4,
DNASE1, SRC, RBBP8NL, NDUFAF3, DALRD3, MATCAP1, PIK3C2A, RASSF5, MAP1LC3B, FBXO31, RCOR1, SLFN5, ZNF219, YTHDC1, NONO, FBP1, C10orf120, ZSCAN9, ZFP90, ARID2, HEBP2, ZNF28, PITPNM2, NOL12, KDM2A,
CCT2, KHDRBS1, ZSCAN23, OC90, CHD9, KDM3A, HAUS8, TSPAN13, TIAM1, GLUL, AP2B1, UQCC6, SLC18B1, PPM1B, SRSF3, PAG1, EXOSC4, XRN2, TUBA1A, GPBP1, ANAPC15, SHLD1, TNIP3, ZNF763, TIMM50,
ITGA6, ACVR1, NUP107, BCO1, SLFN12, C3orf85, ZNF43, PANX1, ZNF143, ZNF140, KNSTRN, ITPRID1, NRK, SLC7A7, SACS, USE1, OSBPL9, C19orf33, NDP, FAM131A, CDC42SE1, EIF4B, ZNF799, HP1BP3, CMYA5,
TEAD2, PALLD, DKKL1, PRR15, SPATA2, PIAS4, MNMIP1, IMP4, FGF1, VMA22, KMT2B, TDG, LDB3, TMCC3, IPO8, G6PC3, SLC12A6, NCAPD2, MRPL51, SLC22A7, ZNF280D, ATP11C, AASDH, RCOR2, ACCS,
CPEB4, CNR2, SPMIP3, MIA, HACD2, BLOC1S4, ZNF195, ECH1, NDUFS5, RNF122, CRPPA, OSER1, CCDC116, CAMKK2, UBE2N, ZNF417, CEP135, TRMT112, PRDX5, USP44, STRN3, NSUN6, IFNAR2, ARL5B, AP4S1,
TOMM40L, TOM1L1, PREPL, CAMKMT, TRAF6, TJP2, RAG1, MED15, LY6K, FAM149B1, ECD, WDFY2, SLC10A1, PLPP2, FCGRT, FBXO38, MANEAL, NAPEPLD, CELF2, EIF4A1, HIP1R, LRRC43, CELSR3, GSTA2, CELF1,
NUTM2G, ST6GAL1, ACIN1, MTA3, TCF4, LMBRD1, BACH2, ZNF630, RESF1, MACROH2A1, ICAM3, CHD6, VPS37A, CNOT7, CCDC174, TUBB, TNPO2, EDEM2, CCDC183, GLTP, SERPINB3, PTPMT1, SPON2, SEMA4G, TM9SF4,
RBP1, NUP160, FBL, TBC1D17, SIPA1L1, AKT1S1, STK39, SLX4IP, MAP10, SLC7A4, PRR5L, NREP, WDR62, UBA52, THAP8, SERPINB4, LTBP1, CLEC12A, LIMCH1, CEACAM16, SLC35G5, PTN, SDCCAG8, DLAT, CEP170,
ZNRF1, ZNF254, CAMLG, MYLK3, ZNF35, BANF2, TPGS1, NODAL, GEMIN7, GATA6, RAP1A, IGDCC3, DAXX, CHMP7, VEZT, RABGEF1, FGD6, ALDH3B2, TRIM38, PLCH1, NELFA, CATSPERG, MAST2, EEF1A1, DACT3,
CCDC90B, ALPL, GPNMB, EIF1AX, DYNLL2, CP, CMPK1, RBM45, IRF2, ELP3, VAX1, PALB2, MRPS9, DCTN5, CUEDC2, CUEDC1, USP47, GPR137, YJU2B, UPP1, RAB6A, PPBP, FZD2, CXADR, YEATS2,
PLEKHG1, CLEC4E, TCP11L1, NDE1, MARF1, FAM221A, CFAP45, ARSF, R3HDM1, NOTCH3, EPB41L1, DDIT4L, UTP4, PPP1R12B, MAJIN, DERPC, CHTF8, TRIM22, MICB, KANK1, TIGD2, MAML1, CXCR4, PDE4D, CACNB3,
KBTBD2, SMAGP, DARS1, TSPAN19, LRRIQ1, ARHGDIB, LNPEP, LIN28B, MAPK8, ACTL6B, RAD52, BCL9, ZNF587, PFN4, FAM228B, TFAP2A, SLCO5A1, MID1, CLP1, SPDYE9, SPDYE8, SPDYE15, SPDYE11, SLC66A3, RAPGEF1,
CORO2A, ZNF432, CREB5, TTC23L, TCL1B, TSPYL4, DSE, CMTR2, PGBD2, CCDC169-SOHLH2, CCDC169, UFD1, TMCC2, SRP14, SMC3, CLMN, CDC45, RNF19A, PSMB5, PGM2L1, HMGN1, BROX, AIDA, RAPH1, IPPK,
DCLRE1C, CIMIP7, DYNC1LI1, CCNG2, RXFP1, PIP4K2C, PDP1, UBQLN4, POU2F1, MED25, LAMTOR2, SPAG4, P3H2, THAP1, MBNL2, HERC5, CASP8, CARD8, ARID5B, S100A16, NHSL1, NFYC, IP6K2, SET, DCLK1,
ALS2, ZNF493, TLR3, OR7A17, CREB3L1, CORO1C, PYROXD2, KAT7, HMBS, ELAC2, SLA2, IFNK, ELAPOR2, DNMT3A, ZDHHC9, SPRY4, NTNG1, NARS1, GOT1L1, CD200, LRFN4, RAB5A, HESX1, EFHB, CD9,
ACOT2, NUTM2A, ENPP6, PNKD, MEI4, IGLON5, FEM1A, ZNF397, ARHGAP28, TTLL11, TMEM258, SLC29A3, FEN1, SIK2, XAGE2, MED24, LNX1, DCHS1, USP11, RASGEF1C, MTRNR2L2, ZCCHC8, TRAK2, STRADB, PHF14,
DPAGT1, TRABD2A, RNASEH1, PELI1, F11, SCYL3, PROM2, NOB1, IL2, DHX8, DEPTOR, ACVR2B, UBE2A, RNF44, CAVIN3, WDR74, SLC16A8, KCNG3, UBQLN1, RUFY1, C7orf25, SASS6, PUM2, NUP35, CYP4Z1,
PPP1R12C, MON1A, CETN3, CCDC50, SMUG1, FXR2, AQR, ADAR, TBCC, HID1, BICRAL, EBAG9, SHF, SEPSECS, SCG5, NELFCD, MARCKS, PIWIL2, NCOA1, TMEM191B, PNRC1, NUDCD3, GADD45A, MTRNR2L8, HGS,
ARL16, TZMP1, NPIPA3, NPIPA2, RTL8C, PRIMA1, NPIPA7, KIFC3, JAK2, CILK1, ZFAND3, STAU2, SCNN1A, PNP, ATP1A1, GPRC5B, DEDD, DUSP1, BDNF, SLC7A11, PCDHGA10, MRPL44, FES, COX6B2, WBP1L,
RBM14-RBM4, RBM14, MIEN1, NTMT2, GPBAR1, ABCA1, RAB7A, GAN, DLEC1, CDH10, ARAP1, ZNF454, TSLIG1, RPL13A, RBBP4, BLOC1S5, ECI1, SH2B2, QPRT, CTTNBP2NL, ABCF2, ZNF135, YPEL1, LRCH4, LDLRAD3,
ITGB8, FBXO24, E2F7, WBP11, RTN4, PLEKHA5, HSD17B11, C12orf60, PRKD2, EXOC5, AP5M1, PSMB2, MCCC1, KNL1, THAP4, MRPS30, FUBP1, DNAJB4, ATG4B, TMEM131, PXDNL, DDX39B, ANTXR2, ZNF300, NR3C1
